Set: PMC11357158__F2
Species: Homo sapiens
Database: Harmonizome dataset PFOCR Pathway Figure Associations 2024
Description: TGFB1/Smad pathway mediated by identified ncRNAs (Pathway Figure Optical Character Recognition, )
Study: PMC11357158
Link: https://pfocr.wikipathways.org/figures/PMC11357158__F2.html
Set type: pathway
Association: protein-pathway associations extracted from figures in published literature
Measurement: association by literature curation

Genes (8):
LEFTY2 TUBD1 SMAD7 FSTL1 SMAD4 SMAD3 SMAD2 COL1A1
